# RO4506917-000

Organism: Homo sapiens
Source: Probes & Drugs

Targets (7):
- AAK1 (AP2 associated kinase 1): inhibitor; biochemical pActivity 6.16
- CLK1 (CDC like kinase 1): inhibitor; biochemical pActivity 6.35
- CLK4 (CDC like kinase 4): inhibitor; biochemical pActivity 6.51
- CSNK2A1 (casein kinase 2 alpha 1): inhibitor; biochemical pActivity 6.72
- CSNK2A2 (casein kinase 2 alpha 2): inhibitor; biochemical pActivity 6.55
- CSNK2A3 (casein kinase 2 alpha 3): inhibitor; biochemical pActivity 6.72
- PIK3CA (phosphatidylinositol-4,5-bisphosphate 3-kinase catalytic subunit alpha): inhibitor; biochemical pActivity 6.55
